# erythema nodosum

Organism: Rattus norvegicus
Source: Rat Genome Database disease ontology annotations
Evidence codes: ISO sequence orthology

A panniculitis that is characterized by sudden onset of painful, erythematous, subcutaneous nodules mainly localized to the pretibial areas. Lesions are usually bilateral and symmetrical, ranging from 1 to 5 cm in diameter.

Genes annotated directly (8):
- Vdr (vitamin D receptor): susceptibility, ISO PMID:24880677
- Tnfrsf13b (TNF receptor superfamily member 13B): ISO from ClinVar PMID:1600708
- Gstm1 (glutathione S-transferase mu 1): susceptibility, ISO PMID:22766250
- Lta (lymphotoxin alpha): ISO PMID:19225544
- RT1-CE13 (RT1 class I, locus CE13): ISO PMID:12198697
- Tnf (tumor necrosis factor): susceptibility, ISO PMID:12198697
- Cfb (complement factor B): ISO PMID:2783924
- C3 (complement C3): ISO PMID:2783924

Further genes annotated to more specific terms (1):
Psmb8

Identifier: DOID:0080750
Parent terms: is a panniculitis; is a Drug Eruptions; is a Erythema
Child terms with annotated genes: Nakajo Syndrome (1)
